# embryonic/larval alary muscle cell

Organism: Drosophila melanogaster
Source: Alliance of Genome Resources curated wild-type expression

Muscle cell of a T-shaped muscle that is attached dorsally to the cardiac tube. These muscle extend processes anteriorly and posteriorly along the pericardial cells, with a single process extending ventrally along the segment border to a dorsolateral attachment site on the epidermis. Contractions of the alary muscles control hemolymph inflow and support the cardiac tube.

Genes expressed here (6):
- tup (tailup): (embryonic stage 16, immunohistochemistry) PMID:9115734; (embryonic stage 16, immunohistochemistry) PMID:17371844; 6 more
- Ubx (Ultrabithorax): (embryonic stage, immunohistochemistry) PMID:19272319
- org-1 (optomotor-blind-related-gene-1): (embryonic stage 14, in situ reporter) PMID:22318630; (embryonic stage 13, in situ reporter) PMID:22318630; 9 more
- Lim3 (Lim3): (embryonic stage 12, RNA in situ) PMID:9892357
- abd-A (abdominal A): (embryonic stage, immunohistochemistry) PMID:19272319
- htl (heartless): (prepupal stage P3, in situ reporter) PMID:35081347; (prepupal stage P4(i), in situ reporter) PMID:35081347; 3 more

Identifier: FBbt:00001040
Synonyms: larval alary muscle
Parent terms: is a embryonic/larval heart visceral muscle cell
